Antigen activates B Cell Receptor (BCR) leading to generation of second messengers
Homo sapiens, Harmonizome dataset Reactome Pathways

Link: http://www.reactome.org/PathwayBrowser/#/R-HSA-983695
Set type: pathway
Association: protein-pathway associations from curated pathways
Measurement: association by literature curation

Genes (42):
CBL, BLK, GRB2, PLCG2, CALM1, STIM1, IGKV1-5, IGKC, NCK1, SHC1, SRMS, PIK3AP1, ITPR2, IGHM, IGKV4-1, CD79A, CD79B, IGLC6, IGHV7-81, IGHD, CBLB, ITPR1, DAPP1, IGLC1, TRPC1,
PLCG1, SOS1, VAV1, LYN, IGLC2, BLNK, ITPR3, SYK, CD19, PIK3R1, IGLC7, ORAI1, PIK3CD, FYN, SH3KBP1, IGLC3, BTK
